MSX2P1 (msh homeobox 2 pseudogene 1)
Homo sapiens, LncTarD

Positively regulated targets (1):
- S100A7 (S100 calcium binding protein A7): Psoriasis, ceRNA(miR-6731-5p), cell proliferation(+);apoptosis process(-); PMID 29339075
